Gene list: chemorepellent activity
Species: Homo sapiens
Database: Harmonizome dataset GO Molecular Function Annotations 2023
Description: Providing the environmental signal that initiates the directed movement of a motile cell or organism towards a lower concentration of that signal. (Gene Ontology, GO_0045499)
Link: http://amigo.geneontology.org/amigo/term/GO:0045499
Set type: molecular function
Association: gene-molecular function associations from curated gene annotations
Measurement: association by literature curation

Genes (25):
NRG3, SEMA4G, SEMA3D, SEMA6D, SEMA3F, SEMA3A, SEMA6C, SEMA4A, SEMA5A, SEMA4C, APOA1, SEMA4B, SEMA6B, SEMA4F, SEMA4D, SEMA5B, NRG1, SEMA6A, SEMA3G, SEMA3E, DPP4, EPHA7, SEMA7A, SEMA3C, SEMA3B
